Organism: Nakaseomyces glabratus CBS 138
Source: Gene Ontology annotations
Aspect: cellular component
Evidence codes: IEA electronic annotation

Genes annotated directly (3):
- CAGL0L04136g: located in, IEA
- CAGL0J08888g: located in, IEA
- CAGL0I02464g: located in, IEA

GO term: equatorial microtubule organizing center
A microtubule organizing center formed by a band of gamma-tubulin that is recruited to a circumferential band of F-actin at the midpoint of a cell and which nucleates microtubules from the cell division site at the end of mitosis.
Identifier: GO:0000923
Synonyms: EMTOC; equatorial microtubule organising centre
Parent terms: is a microtubule organizing center; part of cell division site
